TBPL1 (TATA-box binding protein like 1)
Homo sapiens, ChEA3 tissue library, skin

Content: genes co-expressed with the factor in samples of this tissue

Co-expressed genes (300):
MORF4L1, CAPZA1, TBL1XR1, SPCS1, SEC22B, CSNK1A1, SRP9, PSMA2, LILRA2, UBE2B, CALM2, SAR1A, C1D, NDUFAF4, SKP1, AC006386.1, AC012005.1, C6orf62, DPYSL2, SUMO2, PPP1CB, RP11-9D8.1, SEPTIN7, RPL7P6, SRP14,
TSPYL1, PRDX3, NACA3P, C1orf56, AGXT, NPM1P5, SUMO1, CAPZA2, LYRM1, ARF6, EIF4E, NUDT19, BET1, SLC22A11, TMBIM4, LSM12, TMEM14A, IER3IP1, BCL2L15, DGKB, RAP2C, TMSB4XP4, EEF1A1P8, DCPH1, UBE2N,
AP3S1, TCAM1P, IMMP1L, PCNP, TLK1, STMP1, MARCKSL1P2, SRP19, IAH1, MED4, SSR1, TRAPPC2, EEF1A1P28, MARCKS, NAMPTP1, RIPPLY3, RWDD2B, DCUN1D1, RAB33B, NACA4P, MTRES1, RP11-111F16.2, PSPN, RPL7P47, UBE2V2,
COX16, MPIG6B, SVOP, GTF2A2, RP11-208P4.1, SFT2D1, CIBAR1, RPS3AP49, FTLP3, DYNC2LI1, MRPL32, CYP3A43, RAP2B, STRC, RP11-553P9.1, TXNDC9, TMEM126B, JKAMP, RAMAC, NDUFV2P1, ZNF22, RPL21P7, NPM1P12, BICC1, NLRP12,
RPL5P1, AP006285.1, AP006285.2, MRPS17, WBP2NL, GET1, PSG10P, NAA20, PAN3, CLEC4C, TLR10, RP11-100N21.1, RP11-288E14.2, EIF2S3, MIER1, PSME2P2, AK6, NDUFS4, HSP90AA6P, ACTG1P11, ACTG1P2, CCDC198, YWHAQP5, PIGP, TCF23,
GOLT1B, DMBT1L1, PTEN, PAFAH1B2, STRN3, LRTM1, MRPL22, MKRN9P, RP11-267J23.1, EEF1A1P38, SPCS2P4, AEBP2, OTUD6A, TWSG1, FRG1, CCDC62, EXOC3L2, FFAR4, TOR1AIP2, SS18L2, TMEM41B, EEF1E1, THAP1, LSM6, EEF1A1P14,
SYNJ2BP, HTR1D, PPP3CA, ANXA2P3, ACYP2, MAPK1IP1L, ZDHHC8BP, ZNF2, PTCHD1, TMEM169, TMEM263, ZIM3, TMEM60, EIF4EP2, DCTN6, RP11-302I18.1, ZCCHC10, RPL12P38, MIMS1, NDUFA12, COMMD10, RPSAP53, EEF1A1P2, NPM1P22, EEF1A1P22,
RPL7P8, RPS16P9, NDUFA6, TMEM126A, ACOT13, RBX1, CDC20B, RAB18, CACUL1, NDUFB6, SH2D6, HMGN3, ARLN, HNRNPA1L3, ZNF599, RP11-665C16.9, FNIP1, DCUN1D4, DNAAF6, FAM74A4, CD300LG, MISO1, SLC25A5P1, SRSF3, RPL21P111,
DPY30, AC005176.2, HIKESHI, EIF3M, EEF1A1P29, DUSP19, KCNC2, RP11-566K19.12, BCL10, RPL21P129, IFT25, SCN3B, GNG10, SLC6A4, RPP30, WTAP, LCLAT1, AC016712.1, ACOXL, TXNL1, ANXA2P1, CFAP68, ARID5B, KGD4, EEF1A1P33,
RP11-778D9.4, MRPL48, PMCHL1, TM2D1, ETFBKMT, CNEP1R1, MRPL47, AC079834.1, DEDD, PRICKLE4, RP11-146N23.1, PDCD6IPP2, TMEM50B, FAM161A, FKBP1C, HNRNPH1, GTPBP8, PPIL3, COPS5, BORCS7, PLEKHD1, RPL5P8, RP5-1000K24.2, ABCC13, SKIC8,
SCN1A, RPL23AP87, NDE1P2, MCEE, AC110926.4, CH17-12M21.1, SRPRB, PRELID3B, ATP8B5P, SLC36A3, CRTAM, CMC2, NR5A2, FTLP2, RP11-439L8.2, EEF1A1P34, NPM1P6, MYT1L, RAB21, RBMS3, GAPDHP69, EEF1GP1, RPL5P6, SRSF6, LUZP2,
RP11-49K24.6, GAPDHP72, CTRC, TVP23C, RP1-278E11.3, RPL21P127, RP11-278L15.6, RP11-113D6.10, AL354828.1, AC067945.3, RP11-809N15.3, CTD-2063L20.1, MORF4L2, UNC50, MTFMT, DUSP11, CAGE1, SYPL1, LASP1NB, POLN, RP11-44F14.1, SLC36A2, RP11-362F19.2, EEF1A1P36, NPM1P42
